Organism: Xenopus tropicalis
Source: Gene Ontology annotations
Aspect: biological process
Evidence codes: IBA biological aspect of ancestor

Genes annotated directly (2):
- acta1 (actin, alpha 1, skeletal muscle): involved in, IBA
- tcap (titin-cap): involved in, IBA

GO term: skeletal muscle thin filament assembly
The aggregation, arrangement and bonding together of proteins to form the actin-based thin filaments of myofibrils in skeletal muscle.
Identifier: GO:0030240
Parent terms: is a actin filament organization; part of skeletal myofibril assembly
